Disease: autosomal recessive intellectual developmental disorder 39
Species: Rattus norvegicus
Database: Rat Genome Database disease ontology annotations
Description: An autosomal recessive intellectual developmental disorder that has material basis in homozygous mutation in the TTI2 gene on chromosome 8p12.
Identifier: DOID:0081204
Synonyms: Mental Retardation, Autosomal Recessive 39; MRT39; SEVERE INTELLECTUAL DISABILITY-SHORT STATURE-BEHAVIORAL ABNORMALITIES-FACIAL DYSMORPHISM SYNDROME; TTI2-RELATED CONDITION
Parent terms: is a autosomal recessive intellectual developmental disorder
Evidence codes: ISO sequence orthology

Genes annotated directly (1):
- Tti2 (TELO2 interacting protein 2): ISO from OMIM; ISO from ClinVar PMID:21937992
